Organism: Macaca mulatta
Source: Gene Ontology annotations
Aspect: molecular function
Evidence codes: IBA biological aspect of ancestor; IEA electronic annotation

Genes annotated directly (5):
- NAPEPLD (N-acyl phosphatidylethanolamine phospholipase D): enables, IEA
- AKR1C2 (aldo-keto reductase family 1, member C2): enables, IBA
- NR1H4 (nuclear receptor subfamily 1 group H member 4): enables, IBA; IEA
- PYGL (glycogen phosphorylase L): enables, IEA
- LOC711440 (aldo-keto reductase family 1 member C3): enables, IBA

Further genes annotated to more specific terms (1):
VDR

GO term: bile acid binding
Binding to a bile acid, a steroid carboxylic acids occurring in bile.
Identifier: GO:0032052
Parent terms: is a monocarboxylic acid binding
Child terms with annotated genes: lithocholic acid binding (1); chenodeoxycholic acid binding (1)
